# grin2a

Organism: Homo sapiens
Source: Harmonizome dataset GeneRIF Biological Term Annotations
Set type: biological term
Association: gene-biological term associations from literature-supported statements describing functions of genes
Measurement: association by literature curation

glutamate receptor, ionotropic, N-methyl D-aspartate 2A. This gene encodes a member of the glutamate-gated ion channel protein family. The encoded protein is an N-methyl-D-aspartate (NMDA) receptor subunit. NMDA receptors are both ligand-gated and voltage-dependent, and are involved in long-term potentiation, an activity-dependent increase in the efficiency of synaptic transmission thought to underlie certain kinds of memory and learning. These receptors are permeable to calcium ions, and activation results in a calcium influx into post-synaptic cells, which results in the activation of several signaling cascades. Disruption of this gene is associated with focal epilepsy and speech disorder with or without mental retardation. Alternative splicing results in multiple transcript variants. [provided by RefSeq, May 2014] (NCBI Entrez Gene Database, 2903)

Genes (3):
ABAT, GRIN2A, TCERG1
